# ventricular cardiac myofibril assembly

Organism: Danio rerio
Source: Gene Ontology annotations
Aspect: biological process
Evidence codes: IMP mutant phenotype

The process whose specific outcome is the progression of the ventricular cardiac myofibril over time, from its formation to the mature structure. A cardiac myofibril is a myofibril specific to cardiac muscle cells.

Genes annotated directly (3):
- cmlc1 (cardiac myosin light chain-1): acts upstream of or within, IMP PMID:19168438
- myh7 (myosin heavy chain 7): acts upstream of or within, IMP PMID:17311471
- mylk3 (myosin light chain kinase 3): involved in, IMP PMID:17885681

Identifier: GO:0055005
Synonyms: ventricular heart myofibril development
Parent terms: is a cardiac myofibril assembly; part of ventricular cardiac muscle cell development
